Organism: Homo sapiens
Source: DisGeNET, all sources
Class: Neoplastic Process

Score below 0.1, mostly text-mined (37):
TP53, RUNX1, CDKN2A, ETV6, ABL1, ALPI, ALPP, APC, CCND1, OPN1SW, CD47, CDKN2B, DAPK1, FHIT, HLA-DRB4, IAPP, IL10, MDM2, MDM4, MGMT, MLH1, ABCC1, MSH3, NME1, MAP2K7,
VEGFA, PRDM2, PROM1, USP6, MRPL28, SUB1, NT5C2, NXT1, MAGT1, C19orf48P, H3P9, H3P10

Disease: Recurrent Childhood Acute Lymphoblastic Leukemia
UMLS: C0278519
